positive regulation of cell-substrate adhesion
Sus scrofa, Gene Ontology annotations

Any process that increases the frequency, rate or extent of cell-substrate adhesion. Cell-substrate adhesion is the attachment of a cell to the underlying substrate via adhesion molecules.

Identifier: GO:0010811
Parent terms: is a regulation of cell-substrate adhesion; is a positive regulation of cell adhesion
Regulates: positively regulates cell-substrate adhesion
Child terms with annotated genes: positive regulation of cell-matrix adhesion (26); positive regulation of substrate adhesion-dependent cell spreading (19); positive regulation of substrate-dependent cell migration, cell attachment to substrate (2)
Aspect: biological process
Evidence codes: IBA biological aspect of ancestor; IEA electronic annotation; ISS sequence or structural similarity

Genes annotated directly (4):
- PDGFB (platelet derived growth factor subunit B): involved in, IEA
- ALOX15 (arachidonate 15-lipoxygenase): involved in, IEA; ISS
- JAK2 (Janus kinase 2): involved in, IEA
- PPM1F (protein phosphatase, Mg2+/Mn2+ dependent 1F): involved in, ISS; IEA

Genes annotated directly: involved in, IBA (4):
ECM2 CCDC80 EMILIN1 VIT

Further genes annotated to more specific terms (43):
UNC13D, CARMIL1, TRIOBP, P4HB, FERMT1, KDR, PTK2B, CD3E, TEK, SKAP1, FERMT2, EPHA1, CDC42, MDK, PLPP3, CDK6, CASS4, VEGFA, RRAS, NRP1, CALR, FUT1, FN1, EFEMP2, JUP,
PTPRJ, TESK1, CRKL, OLFM4, CCL25, GSK3A, CIB1, CRK, TSC1, RAC3, CDH13, STK4, PLEKHA2, ABL1, DOCK5, HRG, THY1, CCL28
